Organism: Canis lupus familiaris
Source: Gene Ontology annotations
Aspect: biological process
Evidence codes: IEA electronic annotation

Genes annotated directly: involved in, IEA (4):
- SMAD4 (SMAD family member 4)
- POPDC1 (popeye domain cAMP effector 1)
- RGCC (regulator of cell cycle)
- EMILIN1 (elastin microfibril interfacer 1)

GO term: positive regulation of extracellular matrix assembly
Any process that activates or increases the frequency, rate or extent of extracellular matrix assembly.
Identifier: GO:1901203
Synonyms: up regulation of extracellular matrix assembly; up-regulation of extracellular matrix assembly; upregulation of extracellular matrix assembly
Parent terms: is a positive regulation of cellular component biogenesis; is a regulation of extracellular matrix assembly; is a positive regulation of extracellular matrix organization
Regulates: positively regulates extracellular matrix assembly
